Organism: Homo sapiens
Source: Harmonizome dataset COSMIC Cell Line Gene Mutation Profiles
Set type: cell line
Association: gene-cell line associations by mutation of gene in cell line
Measurement: gene mutation by data aggregation

Genes (460):
DCAF12, ADAM29, GALNT18, SPACA7, PACSIN3, ZDBF2, TP53, TMPRSS5, GBA1, PCDHAC1, SMG1, TFF2, OR10Z1, CNGA1, TXLNA, ERF, ANK1, LSM14B, TTN, SLC60A1, CACNA1H, MUCL3, SCARA5, PRELP, APOH,
STRN, ZC2HC1C, CNNM4, FANCA, UBR4, ASTN1, SLC5A12, MED25, EMCN, PTK2B, EPHB4, PCDH19, OR6P1, UBL4B, WDR75, CENPM, TMCC3, PCDHA4, HEATR3, NT5C2, IGSF3, CENPH, PTPRS, TFIP11, RELCH,
HYOU1, KIF14, PDZRN4, CRISPLD2, SLC2A13, ABCG1, TRIM8, VWA5A, SLC8A3, SLC5A9, AHI1, SPTA1, ZGPAT, GRM6, ZNF540, AKAP6, CDH11, CKAP5, CDK18, EPN1, BET1L, IQCN, KRI1, ADGRD1, MARCHF10,
EPHB2, NRG2, DOCK6, BCL9L, BCKDHB, MYO18A, NEB, CREBZF, TYR, LTBP2, PPP1R9A, SEH1L, CHD2, CAVIN2, CSMD2, MUC19, RPUSD1, CROCC, NDUFB4, ARHGAP28, COL27A1, PGLYRP3, COL5A3, DGKB, USP36,
OR5D3, MCM7, ZFP82, CUBN, OR2A5, MYCBP2, SLC26A3, ZNF683, BMP2, ADAM18, NCOR1, FRK, ARHGAP11B, TPSAB1, ANGPTL4, CACNA1F, RHBDL1, ELAPOR2, COBL, GSTM2, BOD1L1, SELL, HDX, UGT2B7, TDRD6,
ZAP70, WDFY4, HS3ST3B1, PAGE4, ROBO2, CTCF, ZNF677, GPAT2, COMMD4, WDR3, STARD9, DISC1, LTV1, PRRC2C, OR10G7, INCENP, ZC3H18, CEP295, EFS, KCNK10, RYR2, SHROOM2, KIAA2013, PDE1A, TNIK,
CPAMD8, DCAF15, PRSS1, AMOTL1, ARID5B, CORO1C, KIAA1549, BLM, ECE1, DISP2, CLSTN1, FBXO17, FHDC1, BSN, RAPGEF6, LYPD1, RRBP1, UBR2, RIOX2, ECH1, SORL1, MUC5B, SIGLEC8, ARMC6, AP3M1,
TFB2M, IRAK1BP1, YY1, CCDC157, BLTP2, AFM, AHNAK2, ZMYM1, PCDHB7, SLIT1, NEXMIF, F12, MTUS2, ABCD2, PLAT, GPR3, NDUFA3, GEMIN4, RLN2, RIF1, SEC24D, APCS, HECTD2, STMN3, LILRA1,
SARS2, DNAI3, NAA35, S1PR4, FREM1, LAMA1, LOXHD1, HACD4, SETBP1, NOS1, SMAGP, MFSD1, TCFL5, LRBA, VPS13D, FBXO30, CDCP2, CD14, ASAP3, CIC, PRSS12, TMC3, MUC12, ZNF878, CLIP4,
FLT3, TLR4, SYT17, MAST1, UBE2O, TRMT1, GALNS, NLRP9, ZDHHC16, PNPLA2, SLA, CRLF1, GRK3, BEX5, RXFP2, FTSJ3, AUTS2, ZNF324B, SEC24A, WDR72, DHX29, MTERF2, NID2, PCDHA6, ZNF397,
SWAP70, TECPR1, PIWIL3, PIAS3, DNAH6, CHADL, GZMK, GGNBP2, HOXA3, UAP1, IL4I1, SOAT1, USP40, EXOSC10, TAOK2, ZNF701, SGO2, OR2T2, SFMBT2, EPHA1, NCAM2, ATAD5, CSMD1, AKR1C3, TRIML1,
POLR3F, PRKCA, IGFBP6, CDHR5, MYO9A, SEMA6D, GYS2, OBP2A, CASP2, IPO4, RTEL1, ENTR1, MBD2, MYOM3, ZNF532, ENTREP2, KATNIP, BPTF, LIN54, ZNF860, TBCD, LCK, VCAN, ATG4B, KCNK9,
CARMIL2, TBR1, FOXRED1, TRIM66, CRYBG3, MUC17, RALYL, ILF2, FH, SLC4A2, MUC4, MPHOSPH8, HAPLN1, RAD50, SLC7A10, KIF20B, AASDH, HIC2, PDZD4, SCN10A, H2BC14, PTPN3, KIF6, MAGEB4, FST,
GRK4, DOCK5, GLA, ADD3, MAPK12, EXO5, UGT2B11, FCRL5, USF3, TTC28, RHPN2, HOXB2, PRR14L, ELOA3P, SLC6A17, HLA-C, MAK, COG1, ERMN, ARFGEF2, GCDH, MUC16, DLG5, GRHL3, TET3,
MPDZ, CDK7, TENM2, ZNF333, RAG2, USP21, DCSTAMP, ZNF808, BLTP1, MUC5AC, RPL28, SEC23B, FREM3, UBQLN4, AHNAK, CSPG4, TRIM2, KNTC1, CSMD3, GIT2, CA5A, SLITRK5, FRG2C, DMRT1, TMEM126B,
MAGEE1, OR1F1, AMDHD2, CDRT15L2, DMD, OTOA, JCAD, CFAP263, RYR1, PREX2, IGHMBP2, GALNT12, MTM1, NR6A1, AHCYL2, CELSR1, CALCA, USP47, CKM, PIGQ, ADM2, CTNS, BMP2KL, USP34, ZMAT5,
PRPF6, EIF4G3, PLA2R1, IFT140, SDK1, IL17RA, CCDC39, CRAT, EFEMP2, PTK2, SELE, RALGAPA2, DNAH14, REV3L, ARNT, PCDHB6, LAMA5, NICN1, RHOA, TJAP1, TRPM2, NR1I2, ZC3H11A, SESN1, ABCD1,
OTOGL, HEATR5A, IL1RAP, SLC27A3, TMC6, C1QTNF12, OSBPL5, TANGO6, CENPE, FLNA, LRRK2, FRMPD3, ZNF264, MSH6, BIRC6, ZNF302, HSD3B1, ZNF549, DCAF10, DNAJC9, PFKFB2, NACA, FLVCR1, TXNIP, ITIH1,
FN1, SCUBE1, SERAC1, KLB, ECHDC1, TOX, MS4A7, SEMA3F, WDR73, AOX1

Gene list: NCI-SNU-16
